# NFIX (nuclear factor I X)

Organism: Homo sapiens
Source: ChEA3 tissue library, lymphatic
Content: genes co-expressed with the factor in samples of this tissue

Co-expressed genes (300):
PARVA, EFEMP2, C1orf198, BCL2L2, OLFML3, CRTAP, LAPTM4A, KANK2, CPE, LHFPL6, PCYOX1, PPP2CB, MRAS, OSBPL1A, BCAM, NCS1, SGCB, MXRA8, SYNPO, SFRP1, PXDC1, KIF13A, MSRB3, SMOC2, DPYSL3,
TCEAL4, TIMP2, COPZ2, PRKAA2, AC013461.1, TEAD3, SH3D19, GPRC5B, FSTL1, CD34, PALM, PPIC, PALMD, ARHGEF15, ADGRA2, NFIA, MARVELD1, TPM1, NBL1, FERMT2, SCARA3, PCDHB7, SOD3, ECM2, COL16A1,
RAMP2, S100A13, MIMS2, PMP22, RBPMS, CYGB, TEAD2, SEPTIN5, DNALI1, PLCD3, MFAP5, KITLG, MXRA7, DEPP1, GINM1, AQP1, TMOD1, MFAP4, CCDC3, PLPPR4, PGRMC2, DTNA, FILIP1L, CCN1, CTIF,
SORBS1, ANGPTL2, CRYAB, GLT8D2, FBLN2, TEAD1, DSTN, FMOD, HEBP1, TGFB3, TGFB1I1, SCARA5, NEXN, RRAS, MAPK3, ITGA7, SDC2, RND3, PRTFDC1, PROS1, CFL2, LUM, RBFOX2, PDLIM3, ID4,
LYNX1, ZCCHC24, PDLIM1, NFE2L1, HOXC6, TMEM47, TUSC1, SLIT3, WASL, ACKR3, ITIH5, RIPPLY2, THRA, GAS6, CD248, DNAJB5, AEBP1, PDLIM7, CFD, EDIL3, NUMBL, PDLIM4, VAMP3, PODN, SGCD,
PRELP, ZNF423, BOC, PI16, FHL2, DOCK6, PLPP3, IGFBP5, HSPB7, CTSK, PTGIS, DLC1, HSPB8, C1QTNF2, PLAC9, CALD1, CASKIN2, RAB13, PGRMC1, RP11-481H12.1, MGP, DDR2, PBX1, SNAI2, OGN,
C1R, TNS2, HNMT, GSTA4, FAXDC2, GLRB, MAOB, PALLD, PDGFRL, MEOX2, FSTL3, PDGFC, ALDH1B1, HEY2, AOC3, SORBS3, TNXB, DOK5, PHYHIP, IGFBP6, SGCE, HMGCLL1, SOX7, FBLIM1, EFNB2,
APCDD1, ENAH, SPSB1, HSPB2, IQCJ-SCHIP1, HOXC9, BMERB1, PCOLCE2, CAP2, PTMS, CSRP1, COL6A1, RAB3C, GPC3, RAC1, KHDRBS3, MGST3, TPM2, CYBRD1, KIRREL1, EPHX1, CCDC80, OSR1, MMP28, NACAD,
ARAP3, NRN1, COL6A2, SNX7, LTBP2, ADAM33, TP53INP2, FBXL7, CCN5, ISLR, TPPP3, SEPTIN10, ACTN1, ANTXR1, PLCXD3, CYB5R3, CPXM2, NUDT4, SH3PXD2B, C1QTNF1, SULF2, SMTN, MYLK, PRRX2, RAB23,
LRP11, ATP1A2, CHMP3, HOXC10, LTBP4, PHLDB2, PDLIM5, CERCAM, COLEC12, ZNF503, AMOTL2, CETN2, SBDS, NIPAL2, NGF, SELENOM, NXPH3, SGCG, RNF180, KLF4, THBS4, GASK1A, ALDH1A2, DPT, LEPROT,
TCF7L1, RXRG, PEA15, GNA11, HRCT1, SMARCD3, MYO1C, OSR2, SBSPON, PLAAT1, ARPIN, MYLKP1, CASQ2, EBF2, ACSS2, MLF1, IRAG1, EMP1, H1-0, ARHGEF17, HR, RASL12, ALDH7A1, LRP3, CRTAC1,
NDN, GSC, VKORC1L1, RSPO3, TBX18, TENT5B, MYOCD, LGALSL, RERG, LMX1A, FOXC2, GAS1, CXCL14, ANKRD29, CAV2, SLC66A1LP, DBNDD2, SYNDIG1, DDAH2, TCEAL3, CCDC149, SPARCL1, CDC42EP4, A4GALT, ANGPTL1
